Organism: Homo sapiens
Source: miEAA, MNDR precursor

microRNAs (544):
hsa-let-7a-1, hsa-let-7a-2, hsa-let-7a-3, hsa-let-7b, hsa-let-7c, hsa-let-7d, hsa-let-7e, hsa-let-7f-1, hsa-let-7f-2, hsa-let-7g, hsa-let-7i, hsa-mir-1-1, hsa-mir-1-2, hsa-mir-100, hsa-mir-101-1, hsa-mir-101-2, hsa-mir-103a-1, hsa-mir-103a-2, hsa-mir-103b-1, hsa-mir-103b-2, hsa-mir-105-1, hsa-mir-105-2, hsa-mir-106a, hsa-mir-106b, hsa-mir-107,
hsa-mir-10a, hsa-mir-10b, hsa-mir-1179, hsa-mir-1180, hsa-mir-1181, hsa-mir-1183, hsa-mir-1202, hsa-mir-1207, hsa-mir-122, hsa-mir-1224, hsa-mir-1227, hsa-mir-1228, hsa-mir-1229, hsa-mir-1231, hsa-mir-1233-1, hsa-mir-1233-2, hsa-mir-1234, hsa-mir-1236, hsa-mir-124-1, hsa-mir-124-2, hsa-mir-124-3, hsa-mir-1245a, hsa-mir-1245b, hsa-mir-1246, hsa-mir-1247,
hsa-mir-1249, hsa-mir-1256, hsa-mir-1258, hsa-mir-125a, hsa-mir-125b-1, hsa-mir-125b-2, hsa-mir-126, hsa-mir-1260a, hsa-mir-1266, hsa-mir-127, hsa-mir-1271, hsa-mir-1273c, hsa-mir-1275, hsa-mir-128-1, hsa-mir-128-2, hsa-mir-1285-1, hsa-mir-1285-2, hsa-mir-1286, hsa-mir-1287, hsa-mir-129-1, hsa-mir-129-2, hsa-mir-1290, hsa-mir-1293, hsa-mir-1296, hsa-mir-1297,
hsa-mir-1299, hsa-mir-1301, hsa-mir-1302-1, hsa-mir-1302-2, hsa-mir-1302-3, hsa-mir-1302-4, hsa-mir-1302-5, hsa-mir-1302-6, hsa-mir-1302-7, hsa-mir-1302-8, hsa-mir-1303, hsa-mir-1305, hsa-mir-130a, hsa-mir-130b, hsa-mir-132, hsa-mir-1322, hsa-mir-1323, hsa-mir-133a-1, hsa-mir-133a-2, hsa-mir-133b, hsa-mir-134, hsa-mir-135a-1, hsa-mir-135a-2, hsa-mir-135b, hsa-mir-136,
hsa-mir-138-1, hsa-mir-138-2, hsa-mir-139, hsa-mir-140, hsa-mir-141, hsa-mir-142, hsa-mir-143, hsa-mir-144, hsa-mir-145, hsa-mir-1469, hsa-mir-146a, hsa-mir-146b, hsa-mir-1471, hsa-mir-147a, hsa-mir-147b, hsa-mir-148a, hsa-mir-148b, hsa-mir-149, hsa-mir-150, hsa-mir-151a, hsa-mir-151b, hsa-mir-152, hsa-mir-153-1, hsa-mir-153-2, hsa-mir-154,
hsa-mir-155, hsa-mir-15a, hsa-mir-15b, hsa-mir-16-1, hsa-mir-16-2, hsa-mir-17, hsa-mir-181a-1, hsa-mir-181a-2, hsa-mir-181b-1, hsa-mir-181b-2, hsa-mir-181c, hsa-mir-181d, hsa-mir-182, hsa-mir-1827, hsa-mir-183, hsa-mir-185, hsa-mir-186, hsa-mir-187, hsa-mir-188, hsa-mir-18a, hsa-mir-18b, hsa-mir-1909, hsa-mir-190a, hsa-mir-190b, hsa-mir-191,
hsa-mir-1915, hsa-mir-192, hsa-mir-193a, hsa-mir-193b, hsa-mir-194-1, hsa-mir-194-2, hsa-mir-195, hsa-mir-196a-1, hsa-mir-196a-2, hsa-mir-196b, hsa-mir-197, hsa-mir-198, hsa-mir-199a-1, hsa-mir-199a-2, hsa-mir-199b, hsa-mir-19a, hsa-mir-19b-1, hsa-mir-19b-2, hsa-mir-200a, hsa-mir-200b, hsa-mir-200c, hsa-mir-202, hsa-mir-204, hsa-mir-205, hsa-mir-208a,
hsa-mir-208b, hsa-mir-20a, hsa-mir-20b, hsa-mir-21, hsa-mir-210, hsa-mir-211, hsa-mir-2110, hsa-mir-212, hsa-mir-214, hsa-mir-215, hsa-mir-216a, hsa-mir-216b, hsa-mir-217, hsa-mir-218-1, hsa-mir-218-2, hsa-mir-22, hsa-mir-221, hsa-mir-222, hsa-mir-223, hsa-mir-224, hsa-mir-2355, hsa-mir-23a, hsa-mir-23b, hsa-mir-24-1, hsa-mir-24-2,
hsa-mir-25, hsa-mir-26a-1, hsa-mir-26a-2, hsa-mir-26b, hsa-mir-27a, hsa-mir-27b, hsa-mir-28, hsa-mir-2861, hsa-mir-296, hsa-mir-297, hsa-mir-298, hsa-mir-299, hsa-mir-29a, hsa-mir-29b-1, hsa-mir-29b-2, hsa-mir-29c, hsa-mir-300, hsa-mir-301a, hsa-mir-301b, hsa-mir-302a, hsa-mir-302b, hsa-mir-302c, hsa-mir-302d, hsa-mir-302e, hsa-mir-302f,
hsa-mir-30a, hsa-mir-30b, hsa-mir-30c-1, hsa-mir-30c-2, hsa-mir-30d, hsa-mir-30e, hsa-mir-31, hsa-mir-3130-1, hsa-mir-3130-2, hsa-mir-3148, hsa-mir-3151, hsa-mir-3163, hsa-mir-3179-1, hsa-mir-3179-2, hsa-mir-3179-3, hsa-mir-3186, hsa-mir-3196, hsa-mir-32, hsa-mir-320a, hsa-mir-320b-1, hsa-mir-320b-2, hsa-mir-320c-1, hsa-mir-320c-2, hsa-mir-320d-1, hsa-mir-320d-2,
hsa-mir-320e, hsa-mir-323a, hsa-mir-323b, hsa-mir-324, hsa-mir-325, hsa-mir-326, hsa-mir-328, hsa-mir-329-1, hsa-mir-329-2, hsa-mir-330, hsa-mir-331, hsa-mir-335, hsa-mir-337, hsa-mir-338, hsa-mir-339, hsa-mir-33a, hsa-mir-33b, hsa-mir-340, hsa-mir-342, hsa-mir-345, hsa-mir-346, hsa-mir-34a, hsa-mir-34b, hsa-mir-34c, hsa-mir-361,
hsa-mir-362, hsa-mir-363, hsa-mir-365a, hsa-mir-365b, hsa-mir-367, hsa-mir-369, hsa-mir-370, hsa-mir-371a, hsa-mir-372, hsa-mir-373, hsa-mir-374a, hsa-mir-374b, hsa-mir-375, hsa-mir-376a-1, hsa-mir-376a-2, hsa-mir-376b, hsa-mir-376c, hsa-mir-377, hsa-mir-378a, hsa-mir-378b, hsa-mir-378c, hsa-mir-378d-1, hsa-mir-378d-2, hsa-mir-378e, hsa-mir-378f,
hsa-mir-378g, hsa-mir-378h, hsa-mir-378i, hsa-mir-379, hsa-mir-381, hsa-mir-382, hsa-mir-383, hsa-mir-384, hsa-mir-3940, hsa-mir-409, hsa-mir-410, hsa-mir-411, hsa-mir-421, hsa-mir-422a, hsa-mir-423, hsa-mir-424, hsa-mir-425, hsa-mir-4257, hsa-mir-429, hsa-mir-4306, hsa-mir-431, hsa-mir-432, hsa-mir-433, hsa-mir-448, hsa-mir-449a,
hsa-mir-449b, hsa-mir-449c, hsa-mir-450a-1, hsa-mir-450a-2, hsa-mir-450b, hsa-mir-451a, hsa-mir-451b, hsa-mir-452, hsa-mir-454, hsa-mir-455, hsa-mir-483, hsa-mir-484, hsa-mir-485, hsa-mir-487a, hsa-mir-487b, hsa-mir-488, hsa-mir-489, hsa-mir-490, hsa-mir-491, hsa-mir-492, hsa-mir-493, hsa-mir-494, hsa-mir-495, hsa-mir-497, hsa-mir-498,
hsa-mir-499a, hsa-mir-499b, hsa-mir-500a, hsa-mir-500b, hsa-mir-501, hsa-mir-502, hsa-mir-503, hsa-mir-504, hsa-mir-505, hsa-mir-506, hsa-mir-507, hsa-mir-508, hsa-mir-509-1, hsa-mir-509-2, hsa-mir-509-3, hsa-mir-510, hsa-mir-511, hsa-mir-512-1, hsa-mir-512-2, hsa-mir-513a-1, hsa-mir-513a-2, hsa-mir-513b, hsa-mir-513c, hsa-mir-514a-1, hsa-mir-514a-2,
hsa-mir-514a-3, hsa-mir-515-1, hsa-mir-515-2, hsa-mir-516a-1, hsa-mir-516a-2, hsa-mir-516b-1, hsa-mir-516b-2, hsa-mir-517a, hsa-mir-517c, hsa-mir-518a-1, hsa-mir-518a-2, hsa-mir-518b, hsa-mir-518c, hsa-mir-518e, hsa-mir-518f, hsa-mir-519a-1, hsa-mir-519a-2, hsa-mir-519b, hsa-mir-519c, hsa-mir-519d, hsa-mir-519e, hsa-mir-520a, hsa-mir-520b, hsa-mir-520c, hsa-mir-520d,
hsa-mir-520e, hsa-mir-520f, hsa-mir-520g, hsa-mir-520h, hsa-mir-521-1, hsa-mir-521-2, hsa-mir-522, hsa-mir-523, hsa-mir-524, hsa-mir-525, hsa-mir-526a-1, hsa-mir-526a-2, hsa-mir-526b, hsa-mir-527, hsa-mir-532, hsa-mir-539, hsa-mir-542, hsa-mir-544a, hsa-mir-544b, hsa-mir-545, hsa-mir-548a-1, hsa-mir-548a-2, hsa-mir-548a-3, hsa-mir-548b, hsa-mir-548c,
hsa-mir-548d-1, hsa-mir-548d-2, hsa-mir-550a-1, hsa-mir-550a-2, hsa-mir-550a-3, hsa-mir-550b-1, hsa-mir-550b-2, hsa-mir-551a, hsa-mir-552, hsa-mir-557, hsa-mir-561, hsa-mir-564, hsa-mir-567, hsa-mir-569, hsa-mir-570, hsa-mir-571, hsa-mir-572, hsa-mir-574, hsa-mir-575, hsa-mir-577, hsa-mir-582, hsa-mir-583, hsa-mir-584, hsa-mir-589, hsa-mir-590,
hsa-mir-591, hsa-mir-592, hsa-mir-593, hsa-mir-595, hsa-mir-596, hsa-mir-598, hsa-mir-599, hsa-mir-600, hsa-mir-601, hsa-mir-602, hsa-mir-603, hsa-mir-605, hsa-mir-608, hsa-mir-610, hsa-mir-611, hsa-mir-612, hsa-mir-614, hsa-mir-615, hsa-mir-616, hsa-mir-617, hsa-mir-619, hsa-mir-621, hsa-mir-622, hsa-mir-624, hsa-mir-625,
hsa-mir-627, hsa-mir-628, hsa-mir-629, hsa-mir-630, hsa-mir-632, hsa-mir-633, hsa-mir-635, hsa-mir-636, hsa-mir-637, hsa-mir-638, hsa-mir-640, hsa-mir-641, hsa-mir-642a, hsa-mir-642b, hsa-mir-646, hsa-mir-647, hsa-mir-648, hsa-mir-650, hsa-mir-652, hsa-mir-654, hsa-mir-655, hsa-mir-657, hsa-mir-658, hsa-mir-659, hsa-mir-660,
hsa-mir-661, hsa-mir-662, hsa-mir-663a, hsa-mir-663b, hsa-mir-668, hsa-mir-671, hsa-mir-675, hsa-mir-7-1, hsa-mir-7-2, hsa-mir-7-3, hsa-mir-708, hsa-mir-711, hsa-mir-718, hsa-mir-744, hsa-mir-758, hsa-mir-760, hsa-mir-765, hsa-mir-766, hsa-mir-767, hsa-mir-769, hsa-mir-873, hsa-mir-874, hsa-mir-885, hsa-mir-9-1, hsa-mir-9-2,
hsa-mir-9-3, hsa-mir-922, hsa-mir-92a-1, hsa-mir-92a-2, hsa-mir-92b, hsa-mir-93, hsa-mir-933, hsa-mir-935, hsa-mir-938, hsa-mir-941-1, hsa-mir-941-3, hsa-mir-941-4, hsa-mir-942, hsa-mir-944, hsa-mir-95, hsa-mir-96, hsa-mir-98, hsa-mir-99a, hsa-mir-99b

microRNA set: Myositis ossificans
